Peritubular myoid cells
Homo sapiens, PanglaoDB

Organ: Reproductive
Germ layer: Mesoderm

Canonical markers (6):
WNT2B TPM1 MYL9 TPM4 MYH11 TPM2

Other markers (19):
KCNMB1, C7, GSTM3, TMEM98, MYLIP, CILP, ALDH1A3, RASD1, EPHX1, APOA1, RARRES2, SAT2, OSR2, LAMC3, INTS6, RNASE1, COL15A1, LAMB2, CYP1B1
